Organism: Homo sapiens
Source: Enrichr library Rummagene signatures
Set type: gene sets mined from supplementary tables of open-access papers
Resource: https://rummagene.com/

Labelled up (1682):
CCDC183, LMAN1, CD36, HGF, RNFT2, DLX4, ELL, COL23A1, FZR1, TSSC4, F2RL3, SLC35F6, DGCR6L, TC2N, PML, SNORC, CDK5RAP3, SPG21, PRSS23, FAM90A15, MECR, LMAN2, CD24, PABPC4L, RABL2A,
HMOX1, SAMD10, DYNLT1, ARV1, FOXD4L6, MNS1, UBC, FZD5, LTBR, CHML, DHFR, KCTD11, SUFU, VPS18, CCDC127, PMVK, SIRT6, TAF5L, RCC2, SOHLH1, GGT2P, RNASEH2B, PCDH12, GOLT1A, MOV10L1,
ZNF462, TESK1, KLHL2, CLSTN3, FAM90A9, FXYD6, HID1, PRDM15, ASGR1, MIS18A, PTTG1IP, FKBP1C, FAM241B, AP5Z1, ZNF732, PRAM1, POLD1, TRPM2, PKN3, IL1RAP, RIMBP3C, FAM91A1, SFXN4, LAMA4, DYNC2LI1,
KIF1B, UBE2D2, AMER1, GPR4, ASNS, TULP3, METAP1D, COASY, DGKQ, DIP2A, TRIM46, COL6A2, RNASEH1, LILRB5, TAB1, GABPB1, CREB1, AGBL5, NOL3, CTDSP1, NELFA, PRSS53, CAMKK1, ELF1, THAP12,
CD3E, CTU1, SMCO4, DRD4, DDX27, CHST13, EFNA3, FAM90A22, RASAL3, MSN, NUTF2, NFATC3, HPS1, SMARCD2, ANO1, SLC23A3, WBP4, TFAM, PCDHB4, TWF2, SH3TC1, ADAMTSL4, C1RL, PLSCR5, MITD1,
EFHD2, NLRP1, BRWD1, PABPC1L, ATP2C1, RAC2, TNFSF12, DAB2IP, PCDHB3, ATAD3A, MCTP2, DEDD2, SPG7, DPEP2, FUT4, FOXD4L1, UBE2L6, CXCL1, HSPB2, MPZL2, GABARAP, TRIM13, SYNGR2, NUFIP1, STAC3,
MESD, CBLN3, RMND5B, MAFK, YTHDF2, FABP5, S100PBP, LPAR6, APOBEC3H, SNRPE, CCL3, HOXC11, PLXNA3, CHRNA2, TERF1, CHST2, RASIP1, GPHRA, EOLA1, ING1, ZMYND19, KLHL7, CYB561D1, MED27, MEF2A,
HIC2, ZNF383, RAB21, MAP2K7, SPAG4, VILL, AEN, GSTO1, QRFPR, METTL26, SP110, FYN, MZT2B, NACC2, MRTO4, CD93, APLN, FLT1, GNB1L, CCL4L1, ADORA3, DUSP14, FAM219A, ANKRD37, ANGPTL4,
NKG7, MTX1, ARL4C, RHOG, TTC1, CDC14B, SCNM1, EDF1, LTO1, EPSTI1, MET, XPOT, ZNF718, TMEM81, DNAJB12, ARRB2, FAHD1, EOMES, BAK1, LAIR1, CNTRL, PPP1R12C, PHLDA3, FOXD4, ATG16L2,
EGLN3, S100A16, DNAJC30, CRELD2, JAZF1, CIB2, PEX16, NSMCE1, DUS2, KIF21B, PDIA3, FAM241A, MCAM, DACT3, MED8, ADORA2A, TCEAL8, TMEM54, THYN1, HHEX, FADS3, HNF1A, H4C11, KLHL36, SFSWAP,
FAM222B, UBAP2L, TPTE, ZNF7, IRX3, LILRA4, DEPP1, RHOT2, CLEC1B, RCOR3, PDGFB, PPIL1, LIG4, PLIN2, SIRPA, PCSK4, RAB9B, GBP1, LIMK1, WIPI2, ZNF716, PHF20L1, ASB7, FIGNL2, ZNF518B,
H4C8, OBSCN, CHKB, ADA, ZNF235, FXYD6P3, H2AC4, CSAD, SCFD2, TBC1D2, ACD, CES2, CWC22, FAM90A13, RTL8B, CYTIP, CD6, FAM133B, SNX8, AMOTL2, LIMK2, FOXD2, FOXS1, HRAS, SIGLECL1,
CENPW, HADHA, HEYL, LAMTOR2, MAPK1, RABEP2, PLA2G15, SEMA5B, SERPINH1, NPHP3, SKI, CORO1A, PYHIN1, CCDC159, CAP2, TMEM141, SIDT2, CEBPB, ALPI, ZNF644, GOLGB1, LCAT, GON4L, CP, WDR4,
UNC93B1, TFDP2, CYP2J2, MRGBP, H2AC19, NKAPD1, APOBR, OAS2, CXCL3, OLFML2A, POLD4, TMEM217B, LRRC23, WWOX, DUSP23, ILF3, MICA, ETV6, LILRB1, CHST1, DOK2, MAP7D1, VPS13A, UBAC2, MRPS17,
SARNP, RBM39, BNIP3L, MOB3A, AGRN, ZNF638, IRX5, ZSWIM3, ABI1, TEDC2, CASKIN2, NXT1, TRIAP1, FAM90A26, SEC61A2, EPHB6, ASCC3, CMSS1, STUB1, INTU, RGS14, SAC3D1, CYB5R1, USB1, ZDHHC8,
GRIN3A, LAPTM5, SOX18, AAMP, SUMO3, ZBTB7B, PTTG1, CLU, FPR3, RIMBP3, ALLC, RAB3D, WDR33, JMJD1C, SLC52A2, B4GALNT4, PRKCI, HCK, ITGA1, CDKL3, DYNLRB2, VMA22, TEX29, PLPP5, TNFRSF10D,
B3GALT6, SAP25, RAB13, PPP1R9B, EHBP1, PAF1, SLC23A2, CNOT4, CAPG, MBD6, CXXC5, TMC7, H2BC5, GADD45G, CLEC18B, ERAP1, MICB, ZNF598, SOWAHD, DEF6, PRSS16, CRKL, PLEKHM2, IKBIP, SAMHD1,
CD247, NELFB, TIPE2, S100A1, PDE4DIP, GMCL1, VOPP1, ZXDB, ELF2, FAM90A14, SIGLEC5, ARPC1B, MYBBP1A, HM13, ZNF579, CFDP1, F8A2, P3H4, TMEM268, AGT, TGFBI, TMEM125, NRP2, KRT86, KIAA0825,
PPP1R3B, SPCS3, CAPN12, LMNB2, TXNDC15, CASP1, RC3H2, TMEM127, MVB12B, FBXO41, INPP5D, KCNN4, PEF1, CDC14C, ALPG, DEAF1, KMT2E, PFDN2, SERBP1, HNRNPH3, IDS, ASB1, FAM78B, TEKT1, ANKHD1,
AMIGO3, MDFIC, FAM90A5, ZRSR2P1, SLX9, WDR43, CYBC1, CBX3, STAT1, GPR20, GUCY1A1, ABI3, NDUFAF3, SDCCAG8, TAL2, LIN37, RAB42, VAMP8, SYT13, ZCCHC3, EGFL7, PECAM1, PSME2, PLK3, LRRC4B,
DIPK2B, DTNBP1, BMP2K, PLAGL2, HAUS5, CD74, ABCF2-H2BK1, CCL3L1, RHOXF1, ECE2, ZBTB42, CPLANE2, VMA21, CLIC1, NAB1, BFAR, MXD3, RNF113A, C1QA, KIF22, GPSM1, CAST, RPF2, KCNK12, CDPF1,
TMOD2, LDB2, PSMB10, KATNBL1, RHOQ, ENKD1, PCSK6, KPTN, POGZ, SCO2, NUCKS1, EXOSC5, NRN1L, ZNF469, FAM90A20, MVK, GPC1, SLCO3A1, HOXB4, PTPRCAP, SMIM29, PLOD1, PSD4, GSTA1, MIMS2,
GRAP, SLC27A1, TMED7, CCL18, CYP26B1, DGCR6, TMEM121, H4C15, BCKDK, LAIR2, AP4S1, PIM3, TK1, LSM2, H2BC13, PHLDB3, SIGLEC24P, DPCD, NKAP, FEN1, TMEM91, TIMM13, TLE3, SPOCD1, ZBTB3,
FKBP11, TNK2, E4F1, HS3ST1, TOB2, TRABD, CCL20, TUBA1C, SH3PXD2B, ZBTB2, ANXA4, ANKRD49, RPF1, BCL2A1, CCS, RBPJ, LILRB2, CEP170, RASSF4, RRAD, LIPT1, SNRPA, FAM90A19, IDUA, MAFB,
C1QB, CAVIN1, PLA2G4C, MVB12A, ST7L, MTF2, ADPRS, HRCT1, HLA-DMA, TRIM35, MIF, CAMK1D, GNG2, TECPR1, TOMM20, SLC22A10, RABIF, MSX1, ANTKMT, XRCC5, SHISA9, IER5, MAP3K20, EMP3, SAP30,
ZSWIM1, SPAG16, PPIG, CCND2, MZT2A, GOSR2, FAM110C, ORAI1, LARP1B, CAMKK2, POU5F1, FLT3LG, AKAP14, FCHO1, TRAF2, ZNF267, ACTL10, TMCO4, LRRFIP1, HOMER2, CSNK1D, H2BC18, PLAT, ZNF551, TTLL11,
DOC2A, PPIE, FBXL7, E2F2, PFKP, TNFRSF14, CCDC102A, RIOX1, GINS2, TICAM1, NAP1L1, CMC4, TNFRSF4, UGP2, CTIF, HAUS8, NOTCH3, CSF1, ALPK2, TUBA4A, TCF25, ENPP3, ZNF708, TYROBP, CGB5,
FCHSD1, RBBP6, SPRING1, GIMAP7, HNRNPA3, PLXNA2, SMUG1, CSTF3, LYAR, CHST14, FAM133A, KATNB1, HIGD1B, GIT2, LGALS1, PLXND1, SSR3, HSPA12A, ARHGAP42, PHF3, DHCR24, POLR2D, ZNF879, TBC1D10B, CTSF,
GMEB2, IER5L, SENP6, GUCD1, SHKBP1, PDCD6, CLEC7A, TMEM219, NPDC1, TUBB6, KRABD3, CHKA, EXOC3L4, CCNF, APOC1, RASGRF1, KRTCAP2, LGALS9B, WDFY3, SH2B2, HPS5, SLC22A9, ITGB3BP, TMED7-TICAM2, MPEG1,
TMEM132E, MED26, OSBPL7, TNFRSF10B, VPS53, TENT5A, ZNF670, MRPL55, ATAD3B, NOTCH4, FAM53B, EOLA2, TGOLN2, RNF7, SALL3, DNMT1, PHETA2, AIRE, MTMR11, RHOU, TUBA1A, PTEN, METTL13, ZDHHC18, ZRSR2,
CXCR6, CCDC87, DLGAP5, CLEC18A, ITGA5, VANGL2, COXFA4L2, ZBTB6, YY1AP1, PYCARD, NDRG4, ZNF419, GJC2, GLE1, ZC3H8, JMJD4, CATSPER2, SH3BGRL3, FGFR4, FOXD4L4, MPIG6B, RAB6A, CYB5R5, RANBP2, MACF1,
DDRGK1, ASIP, ERICH1, RALA, LRFN4, TBXAS1, RAB6B, POU2F2, H4C14, HS3ST2, LAMP2, POLR2J2, MAP4K1, ZNF691, SHFL, PTBP2, ZNF90, IVNS1ABP, RBFOX2, GPAT2, FLNA, EHD2, OLFM1, KCTD9, STAMBPL1,
ISG20, TMEM8B, KCNIP4, PLVAP, HLA-DRB1, ZNF394, TPSAB1, FAM90A16, H4C1, EXOSC6, TPM1, CBX6, SERTAD2, LHB, GTF3C6, PIGF, RANBP1, RPL7L1, KCNMA1, TTYH3, TAF1, ZNF646, NCK2, BABAM2, PPP2R1B,
BLOC1S3, NEU4, PDE9A, NR2C2AP, FOXK1, EDN2, SFXN1, TPM2, ADRA2C, SERP1, ZNF117, TMEM92, FBXL16, SLC38A10, CEBPA, ATP6V1C1, CARD10, CHTF18, USP16, RSRP1, MYCL, INSC, TMED9, MYCLP1, PDLIM7,
HDAC9, PYGO2, PARP9, RMC1, GGT1, DIDO1, RABL6, FAM90A1, APOBEC3G, PROCR, KDELR3, PRPF3, SIT1, ROR2, RGS1, QSOX1, MAPRE1, CTRL, SLC28A1, CLEC18C, CST7, DNPEP, NCAM1, GMFG, DENND1B,
ZNF490, CCDC61, H4C5, STMN3, MPV17, MUTYH, FAM174C, SNAI1, ZNF629, CD40, CNNM2, OAS1, RPS6KA1, GGT7, UQCRQ, PIAS2, SOCS1, SARM1, SRA1, PHLDA1, DOK1, DENR, FOXD4L3, GIMAP1, FPR2,
LRG1, RABL2B, THOC6, IFI27L2, MS4A6A, SP140L, SACS, PURB, FAM90A17, DRC3, APOBEC3B, FPR1, COPZ2, CHST8, NPEPL1, AIDA, RAB3IL1, SOD2, CRIP1, CD3D, BCL6B, LILRA3, KLF6, PRAF2, FAM90A10,
B4GALT3, AHNAK, PLCXD2, ZNF48, SEMA4C, RASEF, FAM234A, KRAS, CHTF8, NR1H2, PGF, A4GALT, SANBR, ASCL2, STXBP4, SPARC, RRP1, PTPRF, RPUSD2, TCEAL9, SH3GL1, NXNL2, LZTS1, RAB6D, IHH,
GAL3ST4, SPAG8, SEMA4D, GPHRB, TRIM11, ACAN, CGB8, HMGN3, OSMR, KIAA0513, SIGLEC1, KDM6B, KIF3A, BLZF1, H1-2, SDS, ZCCHC10, IFI27, IFI27L1, CBX7, HOXD1, RELL1, NUCB2, ZNF3, DCUN1D3,
NUPR1, GFOD1, CENPK, PGPEP1L, LY6E, SERINC3, POP7, DDX6, H6PD, H4C13, SOX17, PAQR4, CXCL2, C3AR1, RNF208, ATAD3C, ZPR1, ZXDA, RUFY3, PPP1R35, MMD, GORAB, ZNF836, SUN2, HLA-DOB,
ATOSB, ZNF622, MYCBP2, BCL2L11, RNF149, BMP2, CIART, LTBP4, SIKE1, SGF29, LIG3, MON1B, RIOK2, SDF2L1, PDLIM1, GBP5, SMIM7, TFPI, HLA-DRB5, SPATC1L, EDA, FRMD8P1, SRRM2, VASN, GSTA2,
PABIR3, CBR3, ABCF2, MINDY2, NRDC, RGS12, MICAL3, ANKRD39, UCN, KMT5C, PGAM4, PTPN21, ZCCHC9, TMEM175, FRMD8, CD52, NUDT18, FARSB, ZSCAN2, PWWP2A, SURF4, ARL2BP, SURF6, DNAJB5, SCARA3,
FOSL1, CGB3, RAB6C, TRPV2, WDR54, GDF11, RNF213, ASPHD1, FBXL8, TMEM208, UTS2, CFAP184, CHM, SWI5, PKD1, ROM1, IL4R, ENO2, CASP7, ZRANB2, HAPLN3, JAK2, RNASE6, MYLK, KDM4C,
FABP5P3, NOXO1, IER3, YOD1, NRIP2, FEM1C, P2RY2, SYF2, PCYOX1L, DEPDC5, DHRS13, VEGFA, PAX2, SP140, PRSS50, CD27, PDE7A, H2AX, RTL8C, KCNK3, TSNAX, H4C16, SKP2, EGFR, MAP1S,
KIF7, PPP1R3C, STX1B, STBD1, FLT4, ODF2, DNAJC13, DDIT4, GGT3P, KNOP1, LGI4, SAMD4B, LGALS9C, GGTLC3, HOMER3, MAP3K6, PTTG2, LILRA2, SLC39A3, SFXN3, FBXO27, PELI1, CCNJL, RAB26, MIB2,
CCDC74A, SEC22A, UBE3B, SRGAP2, AKT1S1, ESPNL, CHST10, SP100, RASSF3, HYDIN, RNASET2, SIGLEC14, SELENOM, UPK3BL1, SNX27, ZBTB9, FAM43A, PPP1R3G, SLC39A11, SLC27A3, SRSF11, IGSF8, SPRY1, STK32C, EXOC3,
FERMT3, ANKHD1-EIF4EBP3, RNF167, S100A4, PIAS4, SIAH2, MS4A6E, DPM2, LILRA1, DCTN5, PLXNB2, TSGA13, RAB33A, IKBKE, TIMP1, GGNBP2, DNAJC5, IFNAR2, PNCK, FANCD2, MEF2D, TRIB3, KBTBD11, TMCO1, ZNF524,
GNAZ, NOVA2, TUBA1B, HOXD4, NHLH1, ADGRB1, GSTA5, TMBIM1, CCDC107, SRD5A1, ARFRP1, MMP11, RELB, SEMA6B, RNF207, NMNAT3, IFT172, FAM90A7, METTL22, FBXO15, ZNF728, RNF25, CFAP251, ENDOD1, TMSB10,
TLCD2, ARID3B, TGM2, PTGS1, INCA1, TMEM169, ZSCAN12, CCL4, KPNA4, PAK2, RNF44, ZNF773, CETN3, ANKRD16, POU5F1B, NRARP, HLA-DRB4, UBE2T, KLHDC7B, MRPL53, CGB7, S1PR2, HTATIP2, PACSIN1, H4C12,
CUX2, PSMB9, RXRA, MEA1, COL5A3, CTU2, SNAP47, CGB1, DGUOK, MCM2, GAL3ST1, ASPRV1, HK2, PDCD7, R3HDM1, SPIN4, YPEL5, CYGB, SUV39H1, FHL3, ALPP, IGSF21, CAVIN3, LRCH1, BICD1,
NRROS, CPLANE1, CNTROB, PLA1A, ZNF768, CDT1, SLC35A4, CLEC14A, ZNF354A, DRAM1, DUSP2, XYLT2, PTAFR, SHISAL2A, SEZ6L2, MAP6D1, BAX, MAP4K2, RPP21, SLC35E1, GPRIN2, POFUT1, C1S, TAF1L, PDK3,
NR2F1, TFPT, H4C2, APOBEC3D, AAR2, SGSH, TNFSF13B, TAPBP, AP5S1, NPM1, LEPR, HSPA1L, PEA15, ABHD12, NAA38, HMBOX1, GPR35, SLC22A25, ACAP1, HILPDA, CHAF1A, POLR3C, KEAP1, RGS9, KRTAP19-3,
TSPAN4, CALU, CCDC74B, OSCP1, UBR1, MTDH, RBX1, COX4I2, ZNF414, DOK3, CES3, LILRA6, SLC52A1, NNMT, DRG1, ZNF726, FRZB, LUC7L, EIF3D, NCAPH2, RARRES2, ABCC3, FZD4, DOK4, SLC25A45,
LPO, FGF19, S100A13, BCL2, PSMA2, RASL12, R3HDM4, NSD3, RHBDL1, CALHM6, CCR1, ZMYND10, CD248, EIF3B, RAP2B, YWHAH, UBQLNL, UPF2, H4C4, NFKBIE, TNFRSF10C, SKAP1, DENND1A, RBPMS, TLNRD1,
TPPP, WASF2, WAC, LPCAT1, NUDT16, SNAI3, THG1L, H2AC8, ITGAM, RHBDF1, PTPN22, RBMX2, NSRP1, H2AC18, TMEM86B, NMB, GFPT1, SLC66A3, NRP1, ERI2, ZNF764, BST2, LEPROTL1, CKS2, COMMD1,
TCEA3, ADORA1, NAXE, FIGN, SUB1, BRD7, DHFR2, TBX6, SACK1H, GMCL2, MED25, BATF2, DARS1, PLAC8L1, PRPF31, ADCY7, IFI44, SFT2D2, PLCB4, MIDN, BTBD2, NACC1, EIF2S2, WDR41, TPTE2,
PSIP1, PGGHG, SHISA3, RELT, CHMP1A, CD209, CENPB, AMIGO1, FCER1G, TMEM37, CLASRP, TAP2, PLEKHH3, SNRPA1, FAM90A12, FAM90A8, PRR14, PARPBP, IL16, RPL31, TMEM217, DUSP18, APOBEC3F, CDYL2, NAALADL1,
TPSB2, COMT, SH2B3, BASP1, WDR11, GBP3, PGAM1, H4C9, RAB3IP, PHF19, MAST4, ZBTB44, LMO7, PHPT1, ATF5, GGTLC1, NTHL1, SEPTIN8, DDX39A, CD69, GNA15, CCR10, GZMB, ERGIC1, CDH23,
CLDN23, FOXL1, DERPC, BCL3, PSME3IP1, CD164L2, SELPLG, TMEM167A, CLIC3, RDH14, GGTLC2, DYNC1I2, TNFSF12-TNFSF13, CSTPP1, FSCN1, FOXD4L5, NENF, PCED1A, YDJC, TRO, CXCL16, TSR3, AP1S2, SLC35A2, REPS2,
PSME1, RIMBP3B, SFT2D3, GZMH, INTS3, INHA, VAMP5, SRP72, L3MBTL2, ARVCF, F8A1, RAMAC, DIAPH2, RNLS, COMMD4, GPR137, CCND1, PTTG3P, TBC1D25, AFTPH, ZBTB38, H4C6, ACOT8, METTL17, TMEM45A,
CFLAR, LRRC59, BBS7, GIT1, DDX18, SELENOT, CCL5, MRPL30, DEK, RIT1, NDUFB4, ZNF707, TNFRSF8, CNPPD1, HCST, SNX10, ISG15, CIC, POLR1F, CCR2, PLXDC1, ROBO4, NELFE, CHST12, IL22RA1,
SIRT5, ZBED4, GRAPL, SF3B3, TF, CARD9, S1PR4, FHL1, S100A11, HOXD9, EID2B, ENSA, C8G, TRADD, HLA-DRB3, SP3, TRMT1, CBX4, NIN, PRMT2, H4C3, OTOP3, EXOC8, GPI, TRAPPC2L,
RAB24, MNDA, PIN4, GBP2, POLR2J3, ZNF841, INO80E, SYVN1, ZFP41, FHIP2A, NFATC1, ZC3HAV1, PYCR2, RO60, RNF183, FAM90A18, SDC3, FKBP1A, RTL8A, FKBPL, ANKFY1, WTAP, F8A3, FAM90A2P, TNFRSF10A,
PRRX2, LSM14A, RND3, NFXL1, ELOF1, ZDHHC12, PHYKPL, SSH1, GRPEL2, CAPN15, CCDC85B, FAM90A24, LPAR2, POLR2J, TMEM229B, MSR1, ZNF672, MRPL40, RMI2, STOML1, LGALS9, ELMO1, INAFM1, RMDN3, HCFC1R1,
MAP1A, FBXO46, RAMACL, PFDN5, S100A3, AUTS2, LRRC75B, CCL3L3, FAM90A23, TOR4A, ADM, TNFSF11, MCUB, JPT1, PBXIP1, WDR70, ZNF595, MLEC, DEGS1, RCSD1, FAM50A, KCTD13, FAM90A27P, BTBD7, ZNF628,
DNAAF19, HAMP, JMJD6, ERCC3, SPRYD4, PRRC1, FBRS, OGFOD1, SNRNP48, TBCC, SLC39A1, GRIN2D, CCL4L2, DNAJB6, UBE2S, MICALL1, CSF3R, ZFP36L2, RNF181, LAT, ZBTB45, MPI, PES1, TLR4, RBM19,
PHOSPHO2, DZIP1L, CRYBB2, GPR155, FOXF1, CGB2, B9D1, ORAI3, NEURL1B, FIGNL1, TRIM65, ZNF395, RHBDD3, GSTA3, MASP1, D2HGDH, FLYWCH1, PPFIBP1, ATOX1, SEC61G, PIH1D2, CFH, LST1, PARD3, SYTL2,
AGAP3, IFI30, MXRA7, GBGT1, CDK2AP2, FBL, AMDHD2

Gene list: PMC3412851-pone.0042377.s012.xls-104T Vs 104N up-Unnamed 11
Study: PMC3412851
